Prenatal Injuries (part 1 of 2)
Homo sapiens, Harmonizome dataset CTD Gene-Disease Associations

Link: http://ctdbase.org/detail.go?type=disease&acc=MESH:D049188
Set type: disease
Association: gene-disease associations by manual literature curation
Measurement: association by literature curation

Genes (5051):
ROCK1, ROCK2, PRSS8, LOXL1, SPINT2, SLC39A4, OGG1, LOX, ACHE, CCL2, NR3C1, CAT, BAX, SERPINE1, CASP3, BCL2, HSPA5, FOS, MAPK1, MAPK3, PLAUR, IGF1, TP53, TNF, GSR,
EGR1, ALDH1A1, HSPA8, NFKB1, SPP1, BCL2L1, SOD1, MMP9, RELA, CYP1A1, NQO1, FAS, JUN, CCND1, CCNB1, CTNNB1, CYP1A2, CASP9, IL6, GSTP1, CYP3A4, BDNF, CYP2E1, IFNG, CDKN1A,
HMOX1, ESR1, DDIT3, GPX3, PCNA, TGFB2, VEGFA, ABCB1, NOS2, CXCL8, APOE, AKT1, CCNA2, PARP1, GAP43, DUSP1, AHR, PPARG, IL1B, GADD45A, NFKBIA, SOD2, GPX1, AKT2, COL1A1,
MSMO1, PTGS2, CTSB, RARA, ACTB, ID2, NR1I2, GSTM1, STAR, TGFB1, CDH1, IRS1, AR, JUNB, MMP2, IL4, GAPDH, GFAP, MYC, PDIA4, VIM, CALR, MAPK8, GLUL, HSPD1,
HMGCS1, TH, IGF1R, HSPA1A, MAP2K1, FABP4, TPM1, LHB, CYP17A1, BAD, ABCC3, ALB, VCAM1, GSTA2, GSK3B, HDAC1, CEBPB, CYP1B1, EPHX1, LDHA, CYCS, XBP1, FN1, ATF3, PRKCB,
MDM2, PRKCA, EZR, EGFR, IDI1, GADD45B, CREB1, EEF1A1, CCN2, UCHL1, CCNE1, COL1A2, HSP90AA1, CYP11A1, IL10, EDN1, ANXA1, SULT1A1, CASP8, GJA1, INSIG1, GADD45G, TJP1, CLU, ME1,
EIF4EBP1, MAOA, HSP90B1, SHH, NR4A1, CDK2, FOXA2, IL12B, APP, NFE2L2, CXCR4, KLF4, RGS2, PLA2G4A, LDLR, TRIB3, S100A8, HSD17B7, BTG2, MAPT, SP1, GSTM3, TNFRSF1A, ATF4, DNAJB9,
CDK4, CDKN1B, LGALS1, IL1A, LPL, HSPB1, FSHB, SCARB1, CYBB, ABCC1, POR, CXCL10, POMC, CTSD, ID1, CD36, BID, PHGDH, ABCC2, KRT8, CAMK2A, CDC42, CP, PSAT1, PPARA,
EDNRB, EGR2, HMGCR, IGFBP5, CCNA1, RPSA, PDGFA, MCL1, CYP2B6, PER1, CEBPA, CASP7, PIK3R1, GHR, SGK1, NOS3, MMP13, HSPA9, S100A4, CCND2, TKT, UGT1A1, RUNX2, LCN2, HGF,
HDAC3, APOA4, IL2, ALDOA, HSD11B2, GEM, CDK1, MKI67, ID3, MCM2, FYN, ICAM1, CAPN2, MPO, INSR, BCL2L11, PTEN, TXN, ACSL1, DKK1, MBP, AIFM1, CYP19A1, IER3, CXCL12,
CCN1, ALDH2, IGF2, PDIA3, CCNB2, NR1I3, GSTO1, PER2, XDH, MARCKS, PPP1R15A, COL3A1, HRAS, GSTA4, HSPA4, HSPA1B, ATP5F1B, FABP3, KLF6, MAPK14, FABP5, SYP, KDR, MTHFD2, IER5,
NUPR1, CRYAB, SNCA, ATP1A1, ENO1, E2F1, CYP2C9, GSTM2, GATA4, SRC, IGFBP1, GSTT1, CKB, PRKCE, CREM, HMGB2, GAD1, TIMP3, PKM, GPT, ITGB1, CDC20, PMAIP1, CD14, CTSC,
EPHX2, PDGFRA, HNF1A, RB1, ARG2, PSMB9, NRP1, UBE2C, EMP1, AGT, EGF, DUSP6, PLAT, TOP2A, GDF15, SLC40A1, EIF2AK3, PRL, PRDX1, HSP90AB1, GH1, TPM3, CFLAR, GPNMB, RRM2,
PRLR, BHMT, CASP4, CCND3, SOCS2, GM2A, ABCC4, ALAD, SLIT2, NPY, XIAP, SLC2A2, PPARGC1A, PDK4, THRB, MT2A, CYP51A1, BOK, SLIT3, FST, G6PC1, AREG, NCF1, HSPA4L, ALDH1A2,
PIM1, ABCG2, JUND, GFRA1, FASN, POU5F1, TNFSF10, COL2A1, CALCA, GSTA1, CYP26A1, MAFF, BNIP3, IGFBP2, GABRA1, MAF, NGF, ATM, TSHB, FKBP4, DLK1, TF, GPX2, G0S2, TCF4,
CHAC1, ACSL5, TIMP2, HSPB8, GPAM, MMP3, MGP, OCLN, H2AX, CXCL2, CITED2, LSS, FOSL1, TIMP1, SCD, CLK1, PRDX6, GCLC, NANOG, RCAN2, STAT1, TXNRD1, MAP2K2, HIF1A, PRKCD,
ADAMTS1, FGF2, HSPE1, GPX4, CASP1, FASLG, STAT3, TUBA1A, DNMT1, CD9, EIF4E, PLAU, SERPINF1, RHOB, HDAC4, PTHLH, ACAA2, SLC22A7, HAL, ITGB2, SLC2A3, BMAL1, MGST1, DUSP5, TAGLN,
EIF4G2, TYMS, NOS1, CAPZB, GATA3, NUCLEOLIN, SLC1A4, ODC1, BMP4, CALM1, BAK1, FDFT1, IGFBP3, HMOX2, PAX6, RASA3, SCG2, S100A11, CEBPG, BUB1, ECH1, NCF2, IRF1, ABCA1, PHLDA3,
PGR, SPARC, JAK1, SLC5A5, PCK1, ENO2, PPARD, CES2, EGLN3, GLDC, KRT19, DNAJA1, MYH7, TPI1, WNT5A, SPON1, NFATC4, AQP4, MAFB, MGMT, TGFBR2, CCNG2, FOXQ1, ARG1, TGFB3,
CXCL1, GRIN1, TNFAIP3, CPT1A, UGT1A6, LEP, ITGA5, ETS1, CAV1, GATA6, PNRC1, DDIT4, SMAD2, NEFH, NTRK2, ALDH6A1, MET, APOA1, GSN, CDH11, PRMT1, ZBTB16, ANXA2, THBS1, CFD,
SFN, CYBA, APEX1, ADM, BIRC5, CTSH, RAC1, ATF2, TGFA, SRPX, CYP7A1, UBC, CFL1, APOB, B2M, TUBB3, EFNA1, NAMPT, SLC10A1, TANK, CSF2, RBBP4, STIP1, ANXA4, MAP2,
S100A10, ASS1, SREBF1, GRIA1, CD151, EEF2, SRXN1, TNFRSF12A, TSC22D1, CRABP2, UBE2I, UGT1A9, HHEX, RALGPS2, MME, PDIA6, AFP, BGLAP, PTCH1, CYP3A5, CYP26B1, FLNC, DPYSL3, H4C16, LMO7,
ANGPT1, EFNB1, AQP1, SLC16A1, CBS, IL1RN, RAF1, ABCG1, FOSL2, IL33R, MECP2, MTOR, BIRC3, IRS2, ALPL, NDRG1, SOCS3, FOXO3, FBP2, CLDN1, CNR1, PRDX2, SLC3A2, BIN1, AK3,
RBP1, SLC30A1, SERPINE2, GABRB3, PRNP, PDK1, CX3CL1, ERBB2, NR3C2, ACTA2, CD3G, ABAT, SC5D, MCM5, PTGS1, HBEGF, LEPR, MAPK9, ACO2, ADIPOR2, PPIA, MAT2A, PSMC3, CDKN2A, MMP1,
HSD11B1, CYP7B1, C3, BLVRB, ALCAM, CDKN3, UNG, SERPINA1, LAMB1, CD44, KLF9, PENK, RAD51, CA2, STMN1, CYP2C19, ACE, CANX, TNFRSF11B, TGIF1, HYOU1, EFEMP2, ENAH, APAF1, FADS2,
TAP1, SQSTM1, BBC3, HNF4A, NPPA, ARNT, GLS, BHLHE40, ADORA2A, KNG1, HDAC2, IRF9, ORM1, SELENOP, FOXO1, RBP4, ISG15, SFPQ, TFRC, ACACA, ARHGEF2, SLC27A1, OXTR, COLEC12, ACP5,
TGM2, FABP1, NPPB, RGS4, GLRX, CD74, NR1H3, HSD17B10, ASNS, HPRT1, LAMB2, NEFM, HDC, DHCR7, SLC1A3, ANKRD1, SLC5A1, ANGPTL4, CPT2, PSEN1, SDC4, MYL9, TXNIP, THRA, ACADM,
MYOF, ACKR3, UGCG, ABCC6, NOTCH1, ZFP36, GOT1, CFB, DIO1, PGK1, CDKN1C, NR2F1, KITLG, PAK2, RAN, NGFR, DNAJB1, RAD50, GRIN2B, INHBA, ADRB2, FAT1, GUCY1B1, PAICS, GCH1,
F2R, CHEK2, HK2, STC2, NEUROG1, SIRT1, TAC1, ALAS1, FLT1, CCNE2, TNFRSF19, ADORA2B, ELOVL5, UGDH, TAT, HSD17B2, CASP12, FOSB, NR4A2, GNAS, EFNB3, IGFBP4, TMPO, PLCG1, DNMT3B,
RASL11B, MEST, ACTR3, TNFRSF11A, CTSL, PC, NCOA3, MCAM, BMP2, CDC25A, GAS6, HSPA2, LPAR1, CPE, SMOX, RRAS, AKR1A1, GDNF, PTK2B, IL1R1, TMED3, HNRNPC, GYPC, IKBKB, LCK,
SLC39A8, TUBB2A, F3, P2RX4, SULF1, TGFBR1, NFIL3, SAT1, NFIA, MIF, KLF10, DNMT3A, HADH, PSMD13, PPA2, SLC2A1, ADCY7, ATP5PD, SET, NFE2L1, PTMA, EDNRA, CREBBP, ERN1, IRX2,
ACTC1, NCAM1, TNNI3, HOMER1, S1PR1, SCNN1A, MAP2K6, PDYN, MSH2, LTF, MT-CO1, MT3, MAPK11, LGALS3, ACTN2, SGCB, CFTR, CASP2, MAPK10, GSTK1, GCLM, PLD1, CRK, ETFA, TGFBR3,
DRD2, ACACB, CDCA8, PLOD2, BCAT1, ARHGDIA, SOCS1, RASD1, CYP2D6, PIK3CA, UCK1, ATP2A2, HSPH1, KCNMA1, KLHL24, ATF5, E2F3, CLDN7, PTH1R, TLR4, UCP2, SERPINB2, YWHAE, FABP7, CASP6,
SLC11A2, VASP, GCNT2, MKNK2, EIF3B, CRIP2, THBS2, PURA, ANXA3, CXCL5, TSPO, TRH, ECI1, LEF1, TTK, HSF1, CDC25B, MAD2L2, IFI30, ELL2, SLC25A1, SMAD3, EPO, EGR3, ETS2,
CIRBP, MYH6, NEFL, PTK2, TENM3, SEMA6A, CIDEB, TNFRSF10B, VCL, YWHAZ, DMBT1, KAT2B, HRK, TOP2B, CAD, RPLP0, FGB, ENPP2, RGS16, TBX3, SLC2A5, ANXA5, PSMB10, DLG4, GRIK2,
CCDC80, KCNJ8, HES1, AKR7A3, VPS29, SLC1A2, ELOVL6, NES, MCM7, ACSL3, CYP2C8, HBB, CCNG1, GPAT3, HNRNPH1, RAC2, PDLIM1, ALOX5AP, BIRC2, SLC7A11, LHX2, LRPAP1, MEF2D, HAO1, KLF2,
DHRS3, PXN, PPP1R10, LAMC1, UBE2R2, IFRD1, ITPR1, GATM, SNAI1, ACAT2, PELO, PTER, RPS5, FGA, HOXA1, AXIN2, ATP6V1A, PIGA, GOT2, ITGAM, MT1A, MSH6, UGT2B17, ACOX1, IHH,
CSRP3, NFKB2, EIF2S1, NCOR1, GGT1, CST3, ARPP19, DDX6, MYF5, RND2, PDCD6, RAB2A, MAP1LC3B, PAFAH1B1, RPS6KA1, ASPH, IFITM1, SLC2A4, FBP1, DES, GABRB2, PRPH, CYB5A, PLSCR1, ATP1A2,
DRD1, SMAD7, LMNB1, NME1, TIPARP, PRKCZ, MMP14, NRG1, MAP1B, BTG3, GRB10, TRAF2, CRABP1, FADS1, CD83, STEAP1, IRF8, HMGCS2, FKBP5, NTF3, KLF5, SPHK1, GSTA3, LAMP2, PSMA1,
NPR3, GRB2, TLR3, GNB2, GALM, PAX8, TRADD, EEF1G, CRP, SLC18A2, CCL3, TMEM69, SQLE, S100A1, PSMB8, ITGB5, MT1E, GRIA2, ACTG2, MYH10, AKR1B1, PLPP3, SLC20A1, PLG, IL12A,
ADORA1, MAP4K1, FGF4, AIF1L, TGFBI, PPP1R1B, MX1, FKBP1B, UBE2H, RRBP1, KRAS, RARB, S100A9, PLTP, HMGA2, ADH4, PLEKHF1, UBE2D2, JMJD6, GALE, ARRDC2, NRTN, ACOT7, HPCA, HSF2,
PON1, ACADVL, TMSB10, CSNK2A1, INSIG2, DAPK1, IL6ST, G6PD, GUSB, VDAC1, NFIX, TRIM16, TSPAN8, PDCD4, CD38, PTP4A1, ITGA2, SYNCRIP, RND1, NAP1L1, S100G, DCN, SLC7A5, MAP3K5, CNTF,
DDX5, PLCE1, ATP2A1, ARHGEF7, PTPRO, SEPHS2, HBP1, ALAS2, MAP2K3, AHNAK, IFNGR1, HSD17B1, FZD10, CYP2A6, AKR1C3, NBL1, USP14, HCK, UBE2L6, LRRFIP1, SULT1C2, IMPDH2, LTBP1, SEMA3C, SPARCL1,
EIF4B, F2RL1, ERP29, ALDH1A3, GLUD1, MUC1, HNRNPA2B1, FKBP14, EPHA7, XIST, POU3F1, IFT25, CAPN6, CDKN2B, LYN, RPL6, GPD2, FGF9, RNASE4, CDC34, TRAF4, CTTN, RPL31, CACYBP, FGG,
PHB1, KIF20A, AKR1C1, ENO3, TUBB6, WFIKKN1, GABRP, SLC22A5, ACIN1, TNC, SEC61A1, SERPINB9, RPS27, RHOU, MAP2K5, FSCN1, ST13, CD4, GDF10, GLI2, DDX17, ACLY, KRT18, MAT1A, SLCO2B1,
PEF1, DAB2, SLIT1, DBP, MDH1, FGD5, ADIPOQ, DIABLO, PLK2, IL13, FHL2, CYP3A7, ATP2B1, H6PD, PPIB, STEAP4, SOX11, DDIT4L, PRKCG, ITPR3, STAT4, APOBEC1, RPS27A, SLC48A1, ITGAV,
F2, LPIN1, PDE4B, FTH1, FCER1G, CACNA2D1, SYNE1, CH25H, KRT14, SPSB1, POU2F1, HTRA2, BECN1, FEN1, SLC1A5, PATJ, WIPF1, SLC30A9, PLIN2, CHPT1, LASP1, DUSP2, TNFRSF1B, ALOX5, PPP3CA,
NT5E, CAPN1, HESX1, STAT5B, CAV2, FLNB, EIF4G3, CCNL1, GIPC1, FTL, NOX4, RXRA, SPTBN1, LHCGR, MYOZ2, EIF2AK1, COX5B, CHI3L1, MRAS, GRB14, FSTL1, ARL6IP5, RRAS2, ESR2, BMPR2,
ATRX, CLYBL, HSPB7, DNAJB5, ALDH8A1, KDM4B, GABRG2, HPGD, ENDOG, DPYSL2, ATP1B3, NME2, CELF2, ILK, FBN1, MAD2L1, COL18A1, BMP7, EIF5, GBP2, AURKA, GRIN2A, SLC22A1, SST, ERRFI1,
A2M, SP7, PSMD12, H3-4, TRAF6, DIO3, VTN, PAK1, FAH, SORL1, PTN, WNT6, GPR176, VGLL3, CTSS, RRM1, ACTG1, MYB, PDK2, PCSK5, EPOR, NOCT, PDLIM7, EPCAM, TUBB,
DGAT2, EIF2A, EPHA4, SPRED2, CALML4, IRX3, CRYAA, ELK3, SRPRA, CLOCK, FGFR1, HSD3B1, FBXO32, GAL, MB, TXNL1, TMSB4X, MYLIP, MAFK, RRM2B, MX2, CROT, SOX2, SPRY2, LRRN1,
GLOD4, AQP3, ITGA8, EPHB2, WNT11, CD24, ITGB6, RYR2, TNFAIP8, PSMC2, NSDHL, CTH, TTR, BNIP3L, HERPUD1, PECAM1, PLCB1, PCK2, SLC1A1, ARC, DRD4, IGFBP7, GAD2, PDE4DIP, H1-0,
P2RY2, RPS19, PA2G4, TUBA4A, XRCC1, MMP7, SULT2A1, GPM6A, MYO5B, MANSC1, PAQR8, AVP, QARS, KAT6A, DHFR, LAMB3, MTUS1, APOC1, CD59, NQO2, ELF3, CXCL11, IL18, ATF6, TAP2,
ENTPD1, MGAT2, DTNA, PAX3, KLF13, FOXP1, MYO1B, SLC16A6, PSMC4, COQ8A, ABL1, SERPINC1, EP300, LMCD1, ISG20, DBNDD2, GFRA3, SEMA3E, KCNQ4, PARD3, PRDM1, ASGR1, PMVK, FETUB, MLLT11,
BMI1, TPP2, CKS2, IL17A, GSTT2, LDHB, KIT, IGF2R, EPHA2, SFRP2, CLIC4, SNAI2, HADHB, CSRP1, SESN2, PTH, EAF2, KRT23, NEXN, PAK3, PDGFRB, PEBP1, GABRB1, FABP2, ARHGAP30,
NRARP, CLIC6, TMX4, GRN, GJB1, SCG3, AGTR1, NUSAP1, SERPINH1, MCM3, CEBPD, RARG, RSAD2, ELN, CIDEA, MTTP, HNRNPAB, PDPN, EDN2, HHIP, FGF8, MYL1, ATP1A3, XAF1, NDRG4,
S100B, CSF1, UGT1A7, RPS6KB1, BAG3, NPM1, ALDH1B1, PSAP, ACADL, ADD3, TNFSF11, CD40, FZD5, TYRO3, RHBG, PPP1R3B, MYL2, CCT7, IFITM2, ASTN2, ALDH3A1, DNPEP, EMX2, DNAJB4, EYA1,
MIR146A, SERTAD4, CELA2A, SCD5, STAT6, IL33, IL23A, ADH1A, MVP, RET, CCL5, PPP3CB, PLA2G12A, RPS10, SPINK4, NHERF1, KRT17, DBH, TPX2, NOL3, ID4, SRD5A1, SYT4, EPHA3, SLCO4C1,
RYR3, DNM1, GUK1, BCAM, NEDD4L, RHOA, NR2F2, CXCL14, RUNX1, SERPINA7, MIR21, SH3KBP1, EEF1A2, COX6A2, RPL5, RABGAP1L, UBE2N, CDH3, L1CAM, VLDLR, ADRB1, ALDH3A2, COL6A1, OSGIN1, MYBL2,
LTB, CYFIP2, EFHD1, DAPK3, PDCD5, APRT, UBE2B, PSIP1, KCNA2, PDZRN3, ATRNL1, CNKSR3, GRM3, CDK13, MCOLN2, THRSP, ELMO1, SH3PXD2A, RGS20, NUCB1, XRCC5, HK1, EIF5A, NPTXR, OPRK1,
PF4, RRAD, RCAN1, SPTAN1, NFIB, XRCC6, PFN2, ADAM8, RECK, FBXO30, HPCAL1, PPP3R1, VAT1, S100A6, EHHADH, KRT10, UBD, DGAT1, GPD1, TRIB1, SLC6A3, BIK, SPC25, CEACAM1, MPC2,
HS6ST2, FOLR2, MIR200B, HNRNPA1, EMP2, LAMP3, NDUFV2, FBLN2, ARF1, HSDL2, CRH, LIF, ITGB4, FHL1, FGF21, DECR1, ERCC1, GSDME, RIPK2, LGMN, SDS, SERPINA6, HNRNPU, IFI44, HDAC5,
TM7SF2, CDO1, MAPK13, EIF3A, SDC2, LGALS8, TMT1A, MSX1, RUNX3, IL16, SOAT1, VCAN, GNS, EFNA5, C1QTNF4, TRNP1, ASPHD2, WNT4, NDRG2, DUSP4, COL6A2, HNRNPK, MXI1, RPA2, TWIST1,
MEF2A, RAB14, ZEB2, ZEB1, RORA, MEF2C, HELLS, CKM, FBLIM1, WLS, CLEC11A, ZIC1, PRKAR2B, GLIPR1, PDHB, CCN3, GSK3A, TPM2, CMBL, SOX18, ERBB4, MASP1, NFIC, SLC31A1, RND3,
BRAF, CLDN4, IRF7, ACTA1, PROM1, BRCA1, OPRM1, WNT7B, FCHO2, CDX4, SLC4A8, ATP5F1A, CYP4A11, NRF1, MIR375, RBL2, DCT, BASP1, QSOX1, PBX1, DIO2, IFITM3, PABPC1, PLPBP, MAP6,
CLIC5, MYL6, CPLX1, FASTKD4, MBNL3, AMPH, KAT6B, TAPBP, ITGA6, TYMP, CDH2, IGFBP6, ACOT1, STOM, GPC1, HNMT, SLC4A1, CXADR, DDB2, SHMT2, UBB, PIK3R3, FBN2, ETV5, SLC39A10,
BCAR3, DAP, ATP5MC1, SUCLG1, PHLDA1, CBR1, SLC38A2, CTSK, CHAT, FMO1, CAPZA1, RPL9, KRT16, LIMK2, GALNT7, SEPTIN4, PCOLCE2, PPP2R5C, PTP4A3, FMOD, RGN, FCGR2B, ITGAX, YWHAQ, IL1RAP,
FZD2, PCDH7, CCT5, MAP3K6, PEPD, HLA-F, GALNT16, VWF, NEDD9, CBR3, IFIT1, PROC, SHMT1, KPNB1, H2AC6, STAT2, TFF1, IGSF1, HNRNPF, SLC32A1, AQP5, SUB1, ING1, ACP1, KCNAB1,
PGD, PTGDS, CXCL3, GAST, AKR1C2, OAT, DCXR, ISYNA1, LRP2, SIRPA, PFKL, PRKACB, CEP55, WSB1, CNN3, BLM, ABCB4, FGFR2, TMEM163, YBX1, SRSF11, RGS17, OGFRL1, WNT5B, SLC44A1,
CNN2, WNT3A, EHD3, STAU2, USP3, CHEK1, ZNF148, GLRA3, NR1H4, MPPED2, NTS, TMOD2, NPC2, PSMD1, SPON2, EIF4A1, GAS1, PSME1, C9, TPT1, PSMB2, PTPN6, AHSG, VCP, CYP2S1,
NMI, MAPK4, ARHGAP22, AGPAT2, PAIP1, TCF7, TRA2B, CRIM1, EHBP1, EIF2B4, PALM2AKAP2, GPM6B, SEPHS1, PLA2G2A, NFKBIB, SELENBP1, UCP1, PNMA8A, TOP1, BDKRB2, CCL7, CFI, YWHAB, PPIF, CHKA,
RACK1, FUS, AK1, CALD1, C1S, CSRP2, ANGPT2, CCK, RFLNA, MIR15B, NCAM2, G3BP2, MIR222, TANC2, MIR26B, CD55, HAMP, GJB2, GSTM5, CPT1B, ABCC5, ERBB3, ALDOC, G3BP1, FLRT2,
PPID, ABHD3, GALNT3, KHK, INS, TENT5C, FOXC1, FKBP11, PTGIS, PPL, BACH1, TNFAIP2, ESRRA, SELP, ATP7B, IL11, RPS6, TNFRSF21, LGALS3BP, TST, GRK6, CSF2RA, PIK3C2A, POLR1B, GFPT1,
KCNB1, PDLIM3, COL9A2, CASD1, DDX25, ISL1, TLL1, KLRG1, PRXL2A, P3H2, OGFOD1, SIX5, TNFRSF18, ACO1, COL4A1, ORM2, SFRP1, CAMK2D, IL13RA1, MT1G, ARRB2, DLD, MYLK, BAIAP2L1, MPZL1,
BAG2, IRX5, PITX2, PRDM2, PLPP2, DCBLD2, PCYOX1, PTPRN, MYOG, FGF1, DCLK1, AHCY, FBLN1, SLC16A3, IRAK1, CPS1, NCOA2, PKLR, FGFR3, IDH1, CHRNA4, CALB1, PAWR, XPC, WARS1,
TFDP1, POLB, KYNU, POLA1, HTR2C, MMP12, ADAM19, MAPKAPK3, F11, DHPS, MGAT3, MED30, TCF12, ARL4C, NRGN, FILIP1, NPL, LARP4B, CYRIA, ACVR1C, CLTRN, ADAMTS9, NCALD, TUFM, NRN1,
GAS2, SNRK, TSPAN7, TFF2, PDS5B, RAD18, RNASEL, RAB25, CCNT1, MAOB, PRKAA1, CDKN2C, SMPD3, DFFA, BAG1, PSMA2, RPS6KA3, NRAS, APCS, NUCB2, HTR3A, SERPING1, HSD17B4, SERPINB1, NCOA7,
RGS10, MMP11, TSHZ1, SARS1, NDUFA5, CAPNS1, RALGDS, TINF2, STXBP1, PSMB4, MALAT1, EFNB2, PTGES, CAPZA2, SCFD1, MDFIC, OLIG2, GOLGA3, SNRPE, STUB1, PI4KB, REN, EBP, ADAM17, GPER1,
ASAH1, PSMC5, ATR, NUP153, RUNX1T1, CSNK2B, LYPLA1, ATXN1, SMOC2, MBNL1, HINT1, PTPRE, C6, PNPLA8, YAP1, MIR135B, SFR1, ADRA1B, MGLL, CHUK, PTPN11, GAMT, SLC39A14, INHBB, TEK,
SLC25A4, TERT, DHCR24, CADPS2, SORBS2, VSNL1, PGM3, PFN1, CSTF3, ASCL1, FXYD3, TAF1D, TEF, YARS1, ATP6V1B2, MEX3B, MYO6, SYT7, PDE11A, DMRT2, LRRC17, MIR155, CBX2, PNP, LLGL2,
CPZ, NFAT5, TENM4, SLC22A4, ZFP36L1, MCOLN1, LEFTY1, SLC25A20, TRPV1, APOA2, LMO1, HOMER3, CADPS, PPP2CA, TRIP13, PPP2R2C, BCAN, PLK1, KEAP1, GRIA3, RFC3, KIF1B, BMP6, ITGA1, KCTD12,
SOS1, SYN2, UBE2L3, SMAD6, AGPAT3, RARRES2, ARID5B, PPRC1, DNAJA4, TPMT, GMFB, CHGA, HMGCL, ADHFE1, H1-10, GSPT1, MAP1LC3A, ESM1, PRKCI, ZYX, SLC41A2, HJURP, PPP1R12A, THY1, AMPD3,
SMAD4, PML, SLPI, TBX2, CYP24A1, MFNG, DKK2, SPP2, MYBPC3, EPAS1, ARHGEF1, E2F4, CLDN6, LRP11, ECI2, ATG3, CASZ1, SYNPO2, FUBP1, CCNH, RIGI, MID1IP1, FTCD, CACNA1D, SLC15A2,
P4HA2, SPINK1, KCND2, EIF1B, HBZ, MIR205, PSMB5, SORD, ECHS1, XPA, RTN4, COL6A3, SCP2, LIFR, BTG1, CCR2, CSF1R, C1QBP, CD52, TFAP2C, APOM, KRT15, MAPK12, MAP3K8, CDK5R1,
SMO, CSE1L, NUDT7, DDT, FGL1, MCM10, CLIP1, GAS5, MSX2, DTYMK, SAA2, PPM1B, CLGN, SMARCA2, PPM1A, IL2RA, TSC22D3, HLA-G, CTSA, USP36, PITPNB, ZP3, PNMT, FOXG1, MED14,
COL10A1, RAB3C, SLC2A6, AMFR, SSPN, LMO2, NR1D2, DRD3, NID2, NRCAM, VAV3, SIAH2, ANP32E, GRINA, NOG, KCNK1, ATP5F1E, ATP5F1D, CRELD2, TRIB2, PLP2, KLKB1, TJP2, GLS2, NPR1,
SLCO3A1, SRSF3, PCOLCE, IRF6, CGREF1, RSRP1, BLNK, CYC1, ELOVL2, NAT1, IL15, PYGL, ECT2, IFIT3, PTGR1, ATP5IF1, MMD, NME4, SLC35F2, VNN1, HDAC7, NANS, GNG8, WDR72, CIB2,
NTNG1, HOXB6, SH3GL3, MLF1, PBX3, CAP1, RPL36, SPINK5, SRR, CYS1, ISLR2, VDR, RASSF1, C1QB, GSTM4, FDPS, MCM6, LRP8, GART, CLIC1, CAVIN3, SKAP2, COTL1, ITIH4, TNS3,
MFAP4, PPBP, SLC16A10, FNBP1, RAD23A, PLCB4, CCS, GSS, PTX3, AKAP12, LCTL, MT4, EHMT1, HOXA2, FNDC5, RORB, HSPB2, GDPD1, MT1M, UCHL3, OTX2, RRP1B, KMT2E, PDZD2, STRIP2,
KBTBD11, PTPRU, DEPDC7, HACD1, C1QTNF5, TSPAN2, SP110, TNNC2, AK5, PCTP, OPRL1, PSMC6, RPS3, RASGRP1, ALDH3B1, NF1, GLI1, SLC27A2, IL6R, CD40LG, NFKBIZ, PROS1, NREP, WT1, AURKB,
PTTG1, CRYBA4, MIR204, CBL, CCL19, GNA13, ABHD4, SLC7A7, TSC1, ADH5, LRG1, PTPRK, HSPB6, BHLHE41, CADM1, S100A14, PURB, SH3YL1, PCBD1, SOX13, NPHP1, RPL18, SIPA1L2, NTN4, CDON,
TMEM100, ABHD11, HMGB1, ZFAND2A, KPNA2, PRC1, FZD7, MAP4K4, PER3, SCN5A, SCARB2, UQCRC1, VEGFD, MYCN, DBI, FGF7, RXRB, HEXB, PON2, ADA, MVD, F5, KLK3, SLC22A8, MAP1A,
MXRA8, TCEAL9, MRPL18, PCDH18, CBX1, CPA2, REST, ARPC4, PGM2, ARPP21, DNAJC1, TM6SF1, SEMA3A, ATF7IP, HIP1R, GLP1R, PBK, F10, CCNF, SLC12A2, SMPD1, EIF1, NFKBIE, CRISPLD2, NPY1R,
ELAVL1, TLR6, MT-CO2, SOD3, SLC22A6, PRKDC, AQP9, LITAF, CPVL, SGCE, RPP21, MYO1G, CDX1, CLDN9, ARHGAP9, HSPBP1, ZCCHC18, PAMR1, NAT2, ENPEP, PDHA1, NID1, CSAD, AGR2, PGM1,
HIGD1A, IVD, ATF1, CCT3, COL4A2, MBL2, LIPG, HEY1, PYCARD, SULT1D1P, NSFL1C, QKI, GCNT1, TMC5, MECOM, TRIM25, INPP5D, NDUFB6, NRXN3, SLC35B1, SBNO1, ARAP2, PPP2R5A, PCBP1, PGRMC2,
SNU13, NT5DC2, CHRNA5, EMP3, H19, KIF2C, ANKRD12, CS, KCNH2, TACR1, LRRC75A, TESC, BCL2L13, SGPL1, WDR46, CMTM6, HSPB3, FZD8, USPL1, WAS, MFAP2, CCT8, PHB2, SEC23A, EHD2,
METRNL, HECA, TAOK1, NDUFS2, NKX2-1, PEX2, PTPRA, DVL1, PPM1G, SIVA1, SEMA4D, SLC23A2, PSMA5, RYR1, RGS3, COL12A1, EIF4G1, BSG, RAD23B, RETSAT, PPM1D, PGRMC1, PDPK1, VDAC2, PDE4D,
UHRF1, CHMP1B, DENND1A, SALL4, ANKRD6, NOC2L, RASL12, FUT9, CCDC136, VPS8, ZNF503, COX5A, CEL, ANP32A, CDH13, SLCO2A1, CAST, RHOC, ADH7, FANCD2, PTPRD, F8, RXRG, HSPA6, SLC17A5,
UBE2J1, GDI1, CPA1, CHSY1, CYP2C18, MANEA, GALT, GALR2, LGALS4, PFDN5, PLSCR4, CA4, NAA15, EFNA3, IRAK3, MLPH, IDS, TSPAN5, NEBL, SUOX, CDK6, MT1X, VEGFC, DST, ADORA3,
PRKACA, BAMBI, LOXL2, PLS3, RAMP1, IVL, CCT2, CRYZ, MPC1, TPD52L1, RGS8, HOXA5, PRTN3, USP18, SLC4A4, CDCA5, BCL2L2, FXN, EDN3, TOB2, ACOX2, GRIK5, GPRC5C, PXDN, EEF1B2,
TDO2, SAA3P, BORA, ATP2A3, JCHAIN, ZFP36L2, CRY2, SGK3, IFNAR2, FOXA1, CAMK4, MED13L, MEG3, SMARCA5, PHLDB1, DLST, SULT1B1, GPRC5B, NUMA1, GLI3, PDGFB, SLC13A1, HOXB5, SYT9, ENTPD3,
DAZL, HS3ST3A1, LUZP1, DPYSL5, KAT7, TMEM229B, PCBP3, EXPH5, BCL2A1, HAVCR1, AIF1, DYNLL1, DNAJB6, SLC37A4, PHEX, IFIT2, GINS2, NR1D1, EOMES, RAB27A, THBD, FAM20C, DARS1, STK10, PTPRZ1,
CSF3R, AP1S2, PBX2, NMU, GABPA, RBM5, FLI1, DPEP1, DDB1, SNRPB, DDX46, MLLT3, RPS11, GRHPR, IL1R2, TOX3, SMC3, SATB1, CDC25C, FHIT, MELK, SOX17, CDNF, FAM162B, ATP2C2,
MEIOB, IRGM, BCLAF1, YWHAG, COL9A1, CSNK1A1, DCAF12L1, LPAR3, P4HB, CA3, RBM3, NCOR2, ADK, JAG1, SIX3, NTRK1, CLDN8, PODXL, SLC17A6, WIF1, GNA14, RCN2, PPP4R4, RAPGEF2, PTPN22
